Phenotype: Epiphyseal stippling
Species: Homo sapiens
Database: Human Phenotype Ontology gene annotations
Description: The presence of abnormal punctate (speckled, dot-like) calcifications in one or more epiphyses.
Identifier: HP:0010655
Synonyms: Epiphyseal punctate calcifications; Speckled calcifications in end part of bone; Stippled epiphyses; Stippling of the epiphyses
Parent terms: is a Abnormal epiphysis morphology; is a Abnormal epiphyseal ossification; is a Ectopic calcification
Child terms with annotated genes: Epiphyseal stippling of the humerus (1); Calcaneal epiphyseal stippling (2); Neonatal epiphyseal stippling (2); Epiphyseal stippling of toe phalanges (1); Epiphyseal stippling of finger phalanges (3); Popcorn calcification (3)

Genes with this phenotype in their diseases (34):
- NSDHL (NAD(P) dependent 3-beta-hydroxysteroid dehydrogenase NSDHL): CHILD syndrome (OMIM:308050, very frequent); CHILD syndrome (ORPHA:139, very frequent)
- PEX7 (peroxisomal biogenesis factor 7): rhizomelic chondrodysplasia punctata type 1 (OMIM:215100)
- PEX19 (peroxisomal biogenesis factor 19): Zellweger syndrome (ORPHA:912, very frequent)
- PEX5 (peroxisomal biogenesis factor 5): Zellweger syndrome (ORPHA:912, very frequent)
- GGCX (gamma-glutamyl carboxylase): vitamin K-dependent clotting factors, combined deficiency of, type 1 (OMIM:277450); Hereditary combined deficiency of vitamin K-dependent clotting factors (ORPHA:98434, occasional)
- GNPAT (glyceronephosphate O-acyltransferase): rhizomelic chondrodysplasia punctata type 2 (OMIM:222765, 2/2)
- GUSB (glucuronidase beta): Mucopolysaccharidosis type 7 (ORPHA:584, frequent)
- PEX3 (peroxisomal biogenesis factor 3): peroxisome biogenesis disorder 10A (Zellweger) (OMIM:614882); Zellweger syndrome (ORPHA:912, very frequent)
- PEX2 (peroxisomal biogenesis factor 2): peroxisome biogenesis disorder 5A (Zellweger) (OMIM:614866); Zellweger syndrome (ORPHA:912, very frequent)
- AGPS (alkylglycerone phosphate synthase): rhizomelic chondrodysplasia punctata type 3 (OMIM:600121)
- EBP (EBP cholestenol delta-isomerase): X-linked chondrodysplasia punctata 2 (OMIM:302960, 5/8); X-linked dominant chondrodysplasia punctata (ORPHA:35173, very frequent)
- PEX10 (peroxisomal biogenesis factor 10): peroxisome biogenesis disorder 6A (Zellweger) (OMIM:614870); Zellweger syndrome (ORPHA:912, very frequent)
- THRB (thyroid hormone receptor beta): thyroid hormone resistance, generalized, autosomal recessive (OMIM:274300)
- DDR2 (discoidin domain receptor tyrosine kinase 2): spondyloepimetaphyseal dysplasia-short limb-abnormal calcification syndrome (OMIM:271665)
- PEX13 (peroxisomal biogenesis factor 13): Zellweger syndrome (ORPHA:912, very frequent)
- PEX16 (peroxisomal biogenesis factor 16): peroxisome biogenesis disorder 8A (Zellweger) (OMIM:614876); Zellweger syndrome (ORPHA:912, very frequent)
- LBR (lamin B receptor): Greenberg dysplasia (OMIM:215140, 1/2)
- ARSL (arylsulfatase L): X-linked chondrodysplasia punctata 1 (OMIM:302950); Brachytelephalangic chondrodysplasia punctata (ORPHA:79345, frequent)
- VPS35L (VPS35 endosomal protein sorting factor like): Ritscher-Schinzel syndrome 3 (OMIM:619135, 2/2)
- VKORC1 (vitamin K epoxide reductase complex subunit 1): Hereditary combined deficiency of vitamin K-dependent clotting factors (ORPHA:98434, occasional)
- DLK1 (delta like non-canonical Notch ligand 1): Kagami-Ogata syndrome due to paternal uniparental disomy of chromosome 14 (ORPHA:96334, occasional)
- NEU1 (neuraminidase 1): sialidosis type 2 (OMIM:256550)
- MGP (matrix Gla protein): Keutel syndrome (OMIM:245150)
- DHCR7 (7-dehydrocholesterol reductase): Smith-Lemli-Opitz syndrome (OMIM:270400)
- PEX26 (peroxisomal biogenesis factor 26): peroxisome biogenesis disorder 7A (Zellweger) (OMIM:614872); Zellweger syndrome (ORPHA:912, very frequent)
- MEG3 (maternally expressed 3): Kagami-Ogata syndrome due to paternal uniparental disomy of chromosome 14 (ORPHA:96334, occasional)
- PEX11B (peroxisomal biogenesis factor 11 beta): Zellweger syndrome (ORPHA:912, very frequent)
- PEX14 (peroxisomal biogenesis factor 14): Zellweger syndrome (ORPHA:912, very frequent)
- PEX1 (peroxisomal biogenesis factor 1): peroxisome biogenesis disorder 1B (OMIM:601539); Zellweger syndrome (ORPHA:912, very frequent); peroxisome biogenesis disorder 1A (Zellweger) (OMIM:214100)
- PEX12 (peroxisomal biogenesis factor 12): peroxisome biogenesis disorder 3A (Zellweger) (OMIM:614859); Zellweger syndrome (ORPHA:912, very frequent)
- RTL1 (retrotransposon Gag like 1): Kagami-Ogata syndrome due to paternal uniparental disomy of chromosome 14 (ORPHA:96334, occasional)
- PDE4D (phosphodiesterase 4D): Acrodysostosis (ORPHA:950, very frequent)
- PEX6 (peroxisomal biogenesis factor 6): peroxisome biogenesis disorder 4A (Zellweger) (OMIM:614862, 1/1); Zellweger syndrome (ORPHA:912, very frequent)
- PRKAR1A (protein kinase cAMP-dependent type I regulatory subunit alpha): Acrodysostosis (ORPHA:950, very frequent); Acrodysostosis 1 with or without hormone resistance (OMIM:101800, 3/3)

Further genes annotated to more specific terms (7):
BMPR1B, COL1A1, COL1A2, FLNB, GDF5, P4HB, SNRPB
